Organism: Rattus norvegicus
Source: Rat Genome Database Pathway Ontology annotations
Evidence codes: ISO sequence orthology

Genes annotated directly: ISO from SMPDB (13):
Dgka, Lpl, Glyctk, Akr1b1, Plpp2, Plpp1, Lipc, Agpat1, Aldh3a1, Gpd1, Gpam, Gpd2, Gk

Pathway: familial lipoprotein lipase deficiency pathway
An inherited condition resulting from alteration in lipid metabolism due to defects in lipase or apolipoprotein functions.
Identifier: PW:0002557
Synonyms: familial chylomiconemia syndrome pathway; familial hyperlipoproteinemia type I pathway; familial LPL deficiency pathway; Fredrickson type I hyperlipoproteinemia pathway; Fredrickson type I lipemia pathway; hypercholesterinemic xanthomatosis pathway
Parent terms: is a inborn error of lipid metabolism pathway
